Organism: Bos taurus
Source: Gene Ontology annotations
Aspect: molecular function
Evidence codes: IBA biological aspect of ancestor; IEA electronic annotation

Genes annotated directly (2):
- UFSP1 (UFM1 specific peptidase 1): enables, IBA; IEA
- UFSP2 (UFM1 specific peptidase 2): enables, IBA; IEA

GO term: deUFMylase activity
A thiol-dependent isopeptidase activity that cleaves UFM1 from a target protein to which it is conjugated.
Identifier: GO:0071567
Synonyms: UFM1 hydrolase activity
Parent terms: is a cysteine-type peptidase activity; is a ubiquitin-like protein peptidase activity
